Organism: Homo sapiens
Source: Enrichr library DisGeNET
Set type: genes associated with a disease
Resource: https://www.disgenet.org

Genes (9):
BHLHA9 CHRNG FGF9 GDF5 HOXD13 MYH8 NOG PTDSS1 SLC26A2

Gene list: Symphalangism affecting the phalanges of the hand
